Transcription factor: CREB5 (cAMP responsive element binding protein 5)
Species: Homo sapiens
Database: ChEA3 tissue library, circulatory
Content: genes co-expressed with the factor in samples of this tissue

Co-expressed genes (300):
XKR4, COL28A1, RGMA, WNT2B, KCNV1, DIP2C-AS1, ASB3, RP11-307A17.2, PDE6A, HLA-DQA1, L2HGDH, ZDHHC15, ADCY2, ZBTB20, KIR3DX1, LCLAT1, ACSBG1, EFCAB6, ASPA, FAM221A, TRMT9B, OPHN1, MCF2L2, TMC2, ATP10B,
PCDHA4, XRCC2, CDKL5, TMEM236, B3GAT1, SLC14A2, ATXN3, MTRFR, SFXN2, C4BPB, MMS22L, GPR155, MUC20, ZC3H11D, FAM241A, ANKRD20A19P, CATSPER2, PLXDC1, AVPR1A, CSMD3, CCDC30, C4orf36, ZNF431, CTD-2311M21.2, PARP15,
ZNF891, POU5F2, RP11-455G16.1, TRAPPC3L, MGAT4C, SAG, GLB1L3, IGF2, LRRTM2, SPATA6L, EPPIN, RP11-749H20.3, BMS1P1, FTO, AL023806.1, ASB4, CTCFL, GADL1, DMAC2L, CYSLTR1, ABO, GARNL3, CYB5R5, STK33, INO80D,
TPH2, RP11-47I22.4, SHISA9, CCDC125, PRRG4, AP002962.1, ZNF529, CA5B, SLC27A5, CFAP69, DLEU1, HTN1, EMSY, ABHD12B, TSHZ2, NEDD4, FGF13, WFDC1, BLOC1S6, RP11-358D17.1, NPAP1, RPAP2, NXNL2, SYT15, ORC4,
PGBD2, KLRD1, ZNF793, ZNF562, TMEM116, UNC80, RP11-153M7.3, SUZ12P1, CARINH, LINC02898, ZNF670-ZNF695, ZNF383, KPNA5, C15orf40, SPRY1, GLIPR1L2, LYRM7, KLHL33, DDHD1, NOPCHAP1, ZNF37BP, RP11-226E21.4, ZNF480, OPRD1, TMEM212,
CD38, MIPOL1, WDPCP, CYP46A1, NUDT16L2P, SPDYE16, KLF8, ZNF680, ATXN7, SLC4A5, STARD9, GALR1, METTL21A, DYNAP, MORC4, LHFPL5, TMEM45A, SLC35E3, STK3, ZNF774, SOX6, SLC30A2, KIAA1328, AC073333.1, NIBAN3,
EYS, ZNF154, TPRXL, ZNF587, ZNF445, TBC1D8B, KYNU, MCF2L, ZNF385D, TCEANC2, ADH4, CTD-2554C21.2, ANKLE1, OPRM1, FAR2P2, NPFFR1, SERPINA10, GPLD1, RPS6KA5, HTN3, CFAP92, ARHGAP26, GAS7, ZNF506, IYD,
C5AR2, DPY19L2P2, OLA1P3, TIMM23B, AL136097.1, GREB1, ALG10B, CNTNAP2, CCDC122, ZNF382, ZNF493, ST8SIA5, FSIP2, ATP9B, CLN5, PGM5P2, KRABD5, AKR1B15, ADAM32, TOGARAM2, RP11-124L9.2, ADGRF1, PRDM7, ACSM2A, ZNF37A,
IGFL4, FRK, FOXP2, AP4S1, KCNMB1, RP11-453N18.1, PATE4, SLC71A3P, OMG, ADGRG2, L3MBTL4, SACK1F, ATP1B2, AGO3, HEYL, CCDC171, SFT2D2, ZNF347, SEMA6A, SORCS1, HELB, USF3, FAM227A, ZNF708, MDM4,
RP5-1063M23.3, ARIH1, USP49, TEX35, ZNF789, INTU, UBN2, RORA, PLEKHA5, ASTN2, PATL2, C2orf81, NRXN1, POU2F1, SLC16A12, ODF2L, NANOG, ZEB2, KCNB1, MAB21L3, MPPED2, RP11-308D16.2, CCDC169, ABCC9, TTC34,
SRGAP3, GPR85, SCAND2P, RP11-536C10.3, ZSCAN30, LECT2, QKI, RP11-33B1.1, ANKRD36BP2, ZNF566, DELEC1, UGT1A1, C12orf76, FAM47E, ZNF546, CHRNA7, RP11-386I23.1, CD180, PMP2, CCDC148, TAS2R30, VASH2, CFAP221, POLR2J3, ADAMTSL3,
GABPB2, SPDYE5, KANSL1L, RGR, AP3B2, LCN15, FIGN, RP11-484L7.2, TTC7B, CFAP97D1, FAM228B, TLL2, ANXA13, GTF2IRD2, RPP14, ACSM2B, SSBP2, SPP2, ADRB3, FCRL5, RAB21, POC1B, NHLRC2, DRC8, ZNF814
